# DNA replication, Okazaki fragment processing

Organism: Escherichia coli K-12
Source: Gene Ontology annotations
Aspect: biological process
Evidence codes: IBA biological aspect of ancestor; IDA direct assay; IEA electronic annotation

The DNA metabolic process, occurring during lagging strand synthesis, by which RNA primers are removed from Okazaki fragments, the resulting gaps filled by DNA polymerization, and the ends ligated to form a continuous strand.

Genes annotated directly (1):
- ygdG (flap endonuclease): involved in, IDA PMID:23821668; IEA; IBA

Identifier: GO:0033567
Parent terms: is a DNA metabolic process; part of lagging strand elongation
